Disease: coarctation of the aorta
Species: Xenopus laevis
Database: Alliance of Genome Resources disease annotations
Description: A congenital heart disease that is characterized by the luminal narrowing of the thoracic aortic arch, typically located just beyond the left subclavian artery. This narrowing creates an obstruction that can lead to significant cardiovascular complications, including systemic hypertension, left ventricular hypertrophy, and eventually heart failure.
Identifier: DOID:0051054
Synonyms: Aorta Coarctation; Aorta Dominant Coarctation; Aortic Coarctation; Aortic Coarctations; Coarctation of Aorta; Coarctation of Aorta Dominant
Parent terms: is a congenital heart disease
Evidence codes: IEA electronic annotation

Associated genes (4):
- agt.L (angiotensinogen L homeolog): implicated via orthology, IEA based on AGT (Hsa)
- mthfr.L (methylenetetrahydrofolate reductase (NAD(P)H) L homeolog): implicated via orthology, IEA based on MTHFR (Hsa)
- agt.S (angiotensinogen S homeolog): implicated via orthology, IEA based on AGT (Hsa)
- mthfr.S (methylenetetrahydrofolate reductase (NAD(P)H) S homeolog): implicated via orthology, IEA based on MTHFR (Hsa)
